Organism: Xenopus tropicalis
Source: Alliance of Genome Resources disease annotations
Evidence codes: IEA electronic annotation

Associated genes (1):
- sec61a1 (Sec61 translocon alpha 1 subunit): implicated via orthology, IEA based on SEC61A1 (Hsa)

Disease: autosomal dominant tubulointerstitial kidney disease 5
An autosomal dominant tubulointerstitial kidney disease characterized by the onset of progressive chronic renal disease in the first decades of life that has material basis in heterozygous mutation in the SEC61A1 gene on chromosome 3q21.
Identifier: DOID:0061120
Synonyms: ADTKD5; familial juvenile hyperuricemic nephropathy 4; HNFJ4; HYPERURICEMIC NEPHROPATHY, FAMILIAL JUVENILE TYPE 4
Parent terms: is a autosomal dominant tubulointerstitial kidney disease
